positive regulation of wnt signaling pathway, planar cell polarity pathway
Homo sapiens, Harmonizome dataset GO Biological Process Annotations

Any process that activates or increases the frequency, rate or extent of Wnt signaling pathway, planar cell polarity pathway. (Gene Ontology, GO_2000096)

Link: http://amigo.geneontology.org/amigo/term/GO:2000096
Set type: biological process
Association: gene-biological process associations from curated gene annotations
Measurement: association by literature curation

Genes (7):
- ABL1 (ABL proto-oncogene 1, non-receptor tyrosine kinase)
- ABL2 (ABL proto-oncogene 2, non-receptor tyrosine kinase)
- ANKRD6 (ankyrin repeat domain 6)
- DAB2 (DAB adaptor protein 2)
- GPC3 (glypican 3)
- MLLT3 (MLLT3 super elongation complex subunit)
- NKD1 (NKD inhibitor of Wnt signaling pathway 1)
